Organism: Rattus norvegicus
Source: Alliance of Genome Resources disease annotations
Evidence codes: IEA electronic annotation; IEP expression pattern

Associated genes (5):
- Prnp: implicated via orthology, IEA based on PRNP (Hsa), Prnp (Mmu)
- Usp14 (ubiquitin specific peptidase 14): implicated via orthology, IEA based on UBP6 (Sce)
- Cx3cl1 (C-X3-C motif chemokine ligand 1): marker, IEP PMID:11870871
- Sod1 (superoxide dismutase 1): implicated via orthology, IEA based on SOD1 (Hsa)
- Cx3cr1 (C-X3-C motif chemokine receptor 1): marker, IEP PMID:11870871

Further genes annotated to more specific terms (21):
- Mapt (microtubule-associated protein tau)
- Ptgs1 (prostaglandin-endoperoxide synthase 1)
- Stx1a (syntaxin 1A)
- Serpina3c (serine (or cysteine) proteinase inhibitor, clade A, member 3C)
- S100b (S100 calcium binding protein B)
- Serpina3m (serpin family A member 3M)
- RT1-B (RT1 class II, locus B)
- RT1-Bb (RT1 class II, locus Bb)
- Serpina3j (serine (or cysteine) peptidase inhibitor, clade A (alpha-1 antiproteinase, antitrypsin), member 3J)
- Snca (synuclein alpha)
- Nefl (neurofilament light chain)
- Ptgs2 (prostaglandin-endoperoxide synthase 2)
- Ywhag (tyrosine 3-monooxygenase/tryptophan 5-monooxygenase activation protein, gamma)
- Serpina3a (serine (or cysteine) peptidase inhibitor, clade A, member 3A)
- Galc (galactosylceramidase)
- Gucy1b1 (guanylate cyclase 1 soluble subunit beta 1)
- Mir146a (microRNA 146a)
- Nefh (neurofilament heavy chain)
- Serpina3l (serine (or cysteine) peptidase inhibitor, clade A, member 3L)
- Eif2ak2 (eukaryotic translation initiation factor 2-alpha kinase 2)
- Serpina3n (serpin family A member 3N)

Disease: prion disease
A brain disease that is characterized by brain damage resulting from the abnormal folding, clumping and accumulation of cellular proteins in the brain induced by prion proteins.
Identifier: DOID:649
Synonyms: Prion-Associated Disorders; prion disease pathway; prion diseases; Prion Induced Disorder; Prion-Induced Disorders; Prion Protein Disease
Parent terms: is a neurodegenerative disease; is a Central Nervous System Infections; is a brain disease
Child terms with annotated genes: fatal familial insomnia (3); Huntington's disease-like 1 (1); Creutzfeldt-Jakob disease (21); Gerstmann-Straussler-Scheinker syndrome (1); scrapie (1); kuru (1)
